Disease: Idiopathic Myoclonic Epilepsy
Species: Homo sapiens
Database: DisGeNET, all sources
UMLS: C0338478
Class: Disease or Syndrome

Score 0.3 or more (8):
PMP22 POMC SCN1A SCN9A STXBP1 RAPGEF2 TNRC6A SAMD12
